DNA helicase activity (GO:0003678)
Caenorhabditis elegans, WormEnrichr library GO Molecular Function GeneRIF Predicted zscore

Set type: genes predicted for the term from their co-expression with genes already linked to it

Genes (200):
aap-1, ani-1, apc-1, apc-17, apr-1, aptf-3, ari-1.4, aspm-1, athp-1, athp-2, bath-19, bltp-2, brf-1, btf-1, C08F8.3, C13G5.2, C17G10.1, C27F2.7, C28A5.1, C30G12.6, C49F5.6, C50B6.3, C50F2.2, cbd-1, chs-1,
citk-2, cku-70, clk-2, coh-3, coh-4, crml-1, cye-1, czw-1, D1044.6, ddx-19, dna-2, dom-3, dpf-3, drp-1, drsh-1, dsb-2, dsh-2, duo-1, duo-3, dut-1, ect-2, ego-1, eri-1, F25G6.9, F26G1.1,
F31F6.2, F33E11.3, F40F8.11, F54E12.2, F56C9.6, F56D2.2, gla-3, gld-3, gldr-2, glh-3, glp-1, gon-4, gsox-1, H31G24.3, hcf-1, hcp-1, hcp-4, herd-1, heri-1, him-1, him-17, hira-1, hpo-40, hrde-1, hrpk-2,
hsr-9, htp-3, icp-1, ifet-1, ima-1, ima-2, imb-2, imb-3, immt-2, ints-2, ints-7, isw-1, K02F6.7, K05C4.4, K11H3.4, K12D12.5, klc-1, klp-19, lem-3, lex-1, lotr-1, M116.5, mcm-10, mcm-2, mcm-3,
mcm-3AP, mcm-4, mcm-6, mcm-7, mel-28, memi-1, memi-2, met-2, mip-1, mip-2, mre-11, msh-2, msh-6, mut-7, nasp-2, nefr-1, nemp-1, nmy-2, nos-1, npp-10, npp-14, npp-15, npp-21, npp-3, npp-6,
ntl-2.2, orc-1, parp-1, pash-1, pgap-1, pid-5, plk-1, pold-1, pole-1, polq-1, puf-8, R10H10.7, R119.1, R11D1.1, rad-50, rcor-1, rev-3, rga-3, rif-1.1, rme-2, rmh-1, rnr-1, rod-1, rrf-3, rtel-1,
sas-1, scc-1, sep-1, set-24, sin-3, smc-4, smc-5, smc-6, smgl-2, snpc-4, spd-2, spd-5, spt-16, srgp-1, such-1, sumv-1, sun-1, syp-6, T05F1.2, T07C4.3, T16G12.6, T19B4.5, T23H2.3, T24D1.2, T26A5.2,
tbc-2, tbcd-1, tftc-3, tim-1, tpp-2, ubq-1, ubr-5, ufd-3, ulp-1, usp28, W09D6.1, wago-1, wdr-5.3, wee-1.3, Y105E8A.21, Y110A7A.9, Y119C1A.1, Y24F12A.1, Y43E12A.3, Y48B6A.10, Y69A2AR.1, ythc-2, zim-3, ztf-20, zyg-9
